Gene list: Fluazinam CTD 00002848
Species: Homo sapiens
Database: Enrichr library DSigDB
Set type: genes related to a drug: targets, kinase assay hits, perturbation signatures and literature links
Resource: http://tanlab.ucdenver.edu/DSigDB/DSigDBv1.0/

Genes (16):
SOX17, CYP19A1, CASP3, PPARG, NR1H4, TP53, VDR, AHR, TDP1, ESR1, EYA2, HSPB1, AR, SMAD3, BCL2, BAX
